Set: PMC10363146-41598 2023 38681 MOESM1 ESM.pdf-403-PROX2 PROX2
Species: Homo sapiens
Database: Enrichr library Rummagene transcription factors
Study: PMC10363146
Set type: gene sets mined from supplementary tables of open-access papers
Resource: https://rummagene.com/

Genes (25):
ABCC10 AMMECR1L ANKRD40 AZIN1 CCM2L CENPQ CILK1 DLX1 FGF8 FRMPD4 HYCC1 INTS7 LANCL1 PABPC1 PABPC3 PHYH PPRC1 SLC25A12 TDRD6 THAP1 TLK2 TMEM14A TNFRSF21 TRERF1 TSNAX
